Gene signatures from one study
Organism: Mus musculus
Source: MSigDB 2026.2.Mm, chemical and genetic perturbations
Publication: Iritani BM et al., PMID 12234922

Activated lymphocytes must increase in size and duplicate their contents (cell growth) before they can divide. The molecular events that control cell growth in proliferating lymphocytes and other metazoan cells are still unclear. Here, we utilized transgenesis to provide evidence suggesting that the basic helix-loop- helix-zipper (bHLHZ) transcriptional repressor Mad1, considered to be an antagonist of Myc function, inhibits lymphocyte expansion, maturation and growth following pre-T-cell receptor (pre-TCR) and TCR stimulation. Furthermore, we utilized cDNA microarray technology to determine that, of the genes repressed by Mad1, the majority (77%) are involved in cell growth, which correlates with a decrease in size of Mad1 transgenic thymocytes. Over 80% of the genes repressed by Mad1 have previously been found to be induced by Myc. These results suggest that a balance between Myc and Mad levels may normally modulate lymphocyte proliferation and development in part by controlling expression of growth-regulating genes.

IRITANI_MAD1_TARGETS_DN
Genes down-regulated by overexpression of MAD1 in primary thymocytes from RAG2 knockout mice. Source: Fig. 7B: Genes decreased by Mad1.
47 genes: Ahcyl, Apex1, Ass1, Babam1, C1qbp, Cad, Cdk1, Cpsf3, Dctpp1, Dtd1, Dut, E2f8, Eef1g, Eef2, Eif1a, Fbl, Gas5, Gga2, Gm10275, Gm5786, Gpam, Gpi1, Hnrnph2, Hspa9, Ipo5, Lonp1, Mcm6, Mettl26, Mrps18b, Mybbp1a, Nme2, Npm1, Pold1, Ppa1, Rad23b, Rars1, Rpl10a, Rpl18, Rpl22, Rpl5-ps1, Rpsa, Slc16a1, Slc5a6, Spg7, Srm, Uqcrc1, Wdr74

IRITANI_MAD1_TARGETS_UP
Genes up-regulated by overexpression of MAD1 in primary thymocytes from RAG2 knockout mice. Source: Fig. 7B: Genes increased by Mad1.
18 genes: Ciao2b, Eif2s3y, Ago2, Uggt1, Scin, Ltb, Gm11944, Trgc3, Hsd11b1, B4galnt2, Tulp4, Mxd1, 0610009E02Rik, Akr1c13, Cpa3, Slc43a3, Mycn, Pik3r1
